CDC5L complex
Homo sapiens, Harmonizome dataset CORUM Protein Complexes

Link: http://mips.helmholtz-muenchen.de/genre/proj/corum/complexdetails.html?id=1183
Set type: protein complex
Association: protein-protein complex associations from curated complexes
Measurement: association by literature curation

Genes (30):
BCAS2, BZW1, CDC5L, CWC15, DYNC1H1, GCN1, HSPA8, ILF2, PLRG1, PPM1D, PPP1CA, PRKDC, PRPF19, RBMX, SCAF8, SF3B1, SF3B2, SF3B4, SFI1, SFPQ, SNRPA, SNRPA1, SNRPD1, SNRPD2, SNRPD3,
SRRM1, SRSF1, SRSF2, TCF4, TOP2A
